galactosylgalactosylxylosylprotein 3-beta-glucuronosyltransferase activity
Caenorhabditis elegans, Gene Ontology annotations

Catalysis of the reaction: 3-O-(beta-D-galactosyl-(1->3)-beta-D-galactosyl-(1->4)-beta-D-xylosyl)-L-seryl-[protein] + UDP-alpha-D-glucuronate = 3-O-(beta-D-GlcA-(1->3)-beta-D-Gal-(1->3)-beta-D-Gal-(1->4)-beta-D-Xyl)-L-seryl-[protein] + H+ + UDP.

Identifier: GO:0015018
Parent terms: is a glucuronosyltransferase activity
Aspect: molecular function
Evidence codes: EXP inferred from experiment; IBA biological aspect of ancestor; IEA electronic annotation

Genes annotated directly (1):
- sqv-8 (Galactosylgalactosylxylosylprotein 3-beta-glucuronosyltransferase sqv-8): enables, EXP PMID:11005858; IEA; IBA

Genes annotated directly: enables, IEA; IBA (6):
- glct-1 (Galactosylgalactosylxylosylprotein 3-beta-glucuronosyltransferase)
- glct-2 (Galactosylgalactosylxylosylprotein 3-beta-glucuronosyltransferase)
- glct-3 (Galactosylgalactosylxylosylprotein 3-beta-glucuronosyltransferase)
- glct-4 (Galactosylgalactosylxylosylprotein 3-beta-glucuronosyltransferase)
- glct-5 (Galactosylgalactosylxylosylprotein 3-beta-glucuronosyltransferase)
- glct-6 (Galactosylgalactosylxylosylprotein 3-beta-glucuronosyltransferase)
